Gene list: PMC9733344-13195 2022 1127 MOESM22 ESM.xlsx-SYNGO Down Input List-Your Genelist Input
Species: Homo sapiens
Database: Enrichr library Rummagene signatures
Study: PMC9733344
Set type: gene sets mined from supplementary tables of open-access papers
Resource: https://rummagene.com/

Labelled down (17):
AGL, APOE, BCAN, CAMKV, CPNE1, DBN1, EEA1, GUCY1B1, IDE, ITPKA, KBTBD11, NCDN, PALS2, PPP3CA, PYGB, PYGM, SNX4
